Organism: Homo sapiens
Source: Enrichr library DisGeNET
Set type: genes associated with a disease
Resource: https://www.disgenet.org

Genes (15):
LPAR2 INPP1 SPHK1 MUC6 ALK MAPK3 CCND1 CD34 TTF1 NFKB1 LPA SMG1 LPAR3 VEGFA DECR1

Set: Lepidic Predominant Adenocarcinoma
